# positive regulation of neuron projection development

Organism: Homo sapiens
Source: miEAA, miRPathDB GO Biological process mature

microRNAs (12):
hsa-miR-1-3p, hsa-miR-125a-5p, hsa-miR-126-3p, hsa-miR-199a-3p, hsa-miR-200b-3p, hsa-miR-200c-3p, hsa-miR-21-5p, hsa-miR-34a-5p, hsa-miR-429, hsa-miR-4799-5p, hsa-miR-6132, hsa-miR-6836-5p
